# Choledochal Cyst

Organism: Homo sapiens
Source: Comparative Toxicogenomics Database

Marker or mechanism genes (5):
- AQP1 (aquaporin 1 (Colton blood group)): PMID 18988797
- CFTR (CF transmembrane conductance regulator): PMID 18988797
- PKHD1 (PKHD1 ciliary IPT domain containing fibrocystin/polyductin): PMID 18988797
- SCT (secretin): PMID 18988797
- SLC4A2 (solute carrier family 4 member 2): PMID 18988797

Identifier: MESH:D015529
